Transcription factor: TRERF1 (transcriptional regulating factor 1)
Species: Homo sapiens
Database: TFLink, small- and large-scale evidence

Targets (8):
- CCR7 (C-C motif chemokine receptor 7)
- CDKN2A (cyclin dependent kinase inhibitor 2A)
- CD86 (CD86 molecule)
- LILRB2 (leukocyte immunoglobulin like receptor B2)
- LILRB4 (leukocyte immunoglobulin like receptor B4)
- CD40 (CD40 molecule)
- CD80 (CD80 molecule)
- LILRB1 (leukocyte immunoglobulin like receptor B1)
